glucose-galactose malabsorption
Homo sapiens, Rat Genome Database disease ontology annotations

A glucose metabolism disease characterized by a defect in glucose and galactose transport across the intestinal brush border, resulting in neonatal onset of life-threatening watery diarrhea and dehydration, that has material basis in homozygous mutation in the SLC5A1 gene on chromosome 22q12.3.

Identifier: DOID:0070563
Synonyms: carbohydrate intolerance; complex carbohydrate intolerance; congenital glucose-galactose malabsorption; DIAR16; diarrhea 16; GGM
Parent terms: is a autosomal recessive disease; is a diarrhea; is a glucose metabolism disease; is a Malabsorption Syndromes
Evidence codes: EXP inferred from experiment; IAGP association of genotype and phenotype

Genes annotated directly (1):
- SLC5A1 (solute carrier family 5 member 1): EXP from CTD; IAGP from ClinVar; IAGP from OMIM; 14 more
